Gene list: VB9(WBbt:0004627)
Species: Caenorhabditis elegans
Database: WormEnrichr library Anatomic Associations WormBase 2018
Set type: genes associated with an anatomical structure

Genes (10):
ace-2, bnc-1, ceh-12, cfi-1, cho-1, dbl-1, del-1, pag-3, unc-17, unc-6
